GO term: metanephric S-shaped body morphogenesis
Species: Macaca mulatta
Database: Gene Ontology annotations
Description: The process in which the metanephric S-shaped body is generated and organized. The metanephric S-shaped body is the successor of the metanephric comma-shaped body that contributes to the morphogenesis of a nephron in the metanephros.
Identifier: GO:0072284
Parent terms: is a S-shaped body morphogenesis; part of metanephric nephron morphogenesis
Aspect: biological process
Evidence codes: IEA electronic annotation

Genes annotated directly: involved in, IEA (4):
PAX8, LHX1, PKD2, WT1
